Gene set: melanin biosynthetic process
Species: Homo sapiens
Database: Harmonizome dataset GO Biological Process Annotations 2025
Description: The chemical reactions and pathways resulting in the formation of melanins, pigments largely of animal origin. High molecular weight polymers of indole quinone, they are irregular polymeric structures and are divided into three groups: allomelanins in the plant kingdom and eumelanins and phaeomelanins in the animal kingdom. (Gene Ontology, GO_0042438)
Link: http://amigo.geneontology.org/amigo/term/GO:0042438
Set type: biological process
Association: gene-biological process associations from curated gene annotations
Measurement: association by literature curation

Genes (8):
TRPC1, CITED1, TYR, PARD3, SLC45A2, TYRP1, DCT, OCA2
